mitochondrial tRNA methylation
Macaca mulatta, Gene Ontology annotations

The posttranscriptional addition of methyl groups to specific residues in a mitochondrial tRNA molecule.

Identifier: GO:0070901
Parent terms: is a tRNA methylation; is a mitochondrial tRNA modification
Aspect: biological process
Evidence codes: IBA biological aspect of ancestor; IEA electronic annotation; ISS sequence or structural similarity

Genes annotated directly (3):
- HSD17B10 (hydroxysteroid 17-beta dehydrogenase 10): involved in, IEA
- TRMT10C (tRNA methyltransferase 10C, mitochondrial RNase P subunit): involved in, IEA
- TRMT5 (tRNA methyltransferase 5): involved in, IEA; IBA; ISS
